Phenotype: intermandibularis
Species: Danio rerio
Database: ZFIN single-gene phenotypes, by affected structure or process
Description: Is a mandibular muscle that develops into the ventral intermandibularis anterior and posterior muscles.
Identifier: ZFA:0000369
Parent terms: is a mandibular muscle
Aspect: zebrafish anatomy

Genes whose perturbation gives this phenotype (5):
- aldh1a2 (aldehyde dehydrogenase 1 family, member A2): (decreased length) aldh1a2<i26/i26> ZDB-PUB-011002-4
- barx1 (BARX homeobox 1): (disorganized) barx1<fh331/fh331>; y1Tg ZDB-PUB-130703-13
- gpc4 (glypican 4): (disorganized) gpc4<hi1688Tg/hi1688Tg>; ir937Tg ZDB-PUB-161203-3
- mef2ca (myocyte enhancer factor 2ca): (structure) mef2ca<b1086/b1086> ZDB-PUB-191204-12
- tcf21 (transcription factor 21): (hypoplastic) tcf21<sk1/sk1>; pd37Tg; zf13Tg ZDB-PUB-151228-1
